Organism: Rattus norvegicus
Source: miEAA, miRTarBase mature

microRNAs (1):
- rno-miR-139-5p

microRNA set: Pafah1b1
